GPI anchor metabolic process (GO:0006505)
Caenorhabditis elegans, WormEnrichr library GO Biological Process AutoRIF Predicted zscore

Set type: genes predicted for the term from their co-expression with genes already linked to it

Genes (199):
test-1, cept-1, alp-1, T21C9.6, ctsa-3.1, ptr-11, hyl-2, pho-1, col-169, Y43C5A.2, dpy-5, AC3.5, cdh-10, haf-9, gta-1, sptl-1, ZC434.9, fkb-3, W10C8.5, gly-8, ptr-21, ugt-17, T19D12.1, vha-20, ugt-48,
gly-5, lon-8, nep-22, H43E16.1, nspg-6, bas-1, Y54F10AM.8, F16F9.4, col-166, cpr-5, rol-6, ech-5, acdh-9, C55A6.12, nas-15, ptr-1, ctsa-2, gcst-1, pcp-1, gcp-2.1, sqt-1, itx-1, dec-7, glt-1, pes-9,
unc-52, sqt-2, eelo-2, nep-17, gei-1, C18A11.3, col-144, inx-15, scav-1, F46C8.8, dpy-8, gst-36, mct-3, mrps-27, T08B1.1, F01G10.10, tyr-6, Y47G6A.19, dpy-18, T03D8.6, ugt-16, gldc-1, sptl-2, cpz-2, nhx-2,
ZK1307.1, pan-1, K09G1.1, R09H10.5, pat-2, mlt-9, ifb-1, ptr-14, mct-4, pgm-2, F56F10.1, amt-4, dpy-13, pgp-3, ifb-2, col-125, T04B8.5, ptr-18, C14H10.3, mans-2, ifd-1, hrg-11.3, nspg-13, trak-1, pcp-3,
nkb-3, C05D12.3, mua-6, vha-16, nrfl-1, elo-3, pes-7, F53B3.6, ucr-2.2, acox-1.4, alh-3, spin-1, gst-27, F07A11.4, cgr-1, act-5, asp-2, csq-1, clec-57, acs-5, ZK1321.4, Y16B4A.2, dsc-4, pcp-2, mua-3,
vha-6, C23H3.2, Y7A5A.1, T16G12.1, spl-1, C18B2.5, vha-11, Y32F6A.4, dhs-3, asb-2, R07E3.1, maph-1.1, K09E2.3, gst-26, C44B7.11, asg-2, exc-15, atn-1, dct-6, slc-36.2, tba-4, vab-19, F21D5.3, xdh-1, far-8,
pcp-4, elo-2, col-168, nra-4, smp-2, oac-46, F09B12.3, idhg-2, dhcr-24, pept-1, pmt-2, T05E12.6, dhs-28, vha-15, zipt-13, hex-2, grd-1, nas-37, mlt-8, tag-297, got-1.2, aagr-4, K12H4.7, pqn-35, ptc-3,
col-170, adt-2, sdha-1, lbp-6, hpo-34, sma-5, lev-11, inx-16, C06G1.1, mrp-3, strt-10, tdo-2, haf-4, bcf-1, acox-1.2, K03B8.6, spig-11, zig-12, bcat-1, vha-12, col-17, ugt-21, dpyd-1, dct-18
